# bronchus morphogenesis (GO:0060434)

Organism: Mus musculus
Source: miEAA, GO Annotations indirect mature

microRNAs (16):
- mmu-miR-124-3p
- mmu-miR-139-5p
- mmu-miR-181a-5p
- mmu-miR-181b-5p
- mmu-miR-181c-5p
- mmu-miR-181d-5p
- mmu-miR-1912-3p
- mmu-miR-196a-5p
- mmu-miR-196b-5p
- mmu-miR-26a-5p
- mmu-miR-324-3p
- mmu-miR-340-5p
- mmu-miR-377-3p
- mmu-miR-425-5p
- mmu-miR-5135
- mmu-miR-9-5p
